NOL8
Homo sapiens, Enrichr library BioPlex 2017

Set type: proteins that physically interact with the named protein or belong to its complex
Resource: http://bioplex.hms.harvard.edu/

Genes (13):
DDX47 DDX51 FBL FGF3 FGF8 GOPC MECP2 RPL10A RPL18 URB1 URB2 WDR89 ZNF512
